# cytoplasmic side of lysosomal membrane

Organism: Caenorhabditis elegans
Source: Gene Ontology annotations
Aspect: cellular component
Evidence codes: IBA biological aspect of ancestor

The leaflet of the lysosomal membrane that faces the cytoplasm, including any protein embedded in, attached to, or peripherally associated with it.

Genes annotated directly (1):
- sam-4 (BLOC-1-related complex subunit 5): is active in, IBA

Identifier: GO:0098574
Synonyms: external leaflet of lysosomal membrane; external side of lysosomal membrane
Parent terms: is a cytoplasmic side of membrane; part of lysosomal membrane
